BL1214 (AURKC)
Homo sapiens, Harmonizome dataset NURSA Protein Complexes

Set type: protein complex
Association: protein-protein complex associations by identification of protein in complex recovered using IP-MS
Measurement: protein complex by immuno-precipitation followed by mass spectrometry

Genes (128):
ACTB, ACTC1, AMBRA1, ANLN, APC, API5, ATXN2L, BLM, C1orf226, CCT2, CCT5, CCT7, CHD8, CSNK1G2-AS1, DDX17, DDX39A, DDX46, DDX5, DDX52, DIAPH2, DKC1, DNM2, DSP, ECT2, EEF1A1,
EIF4A3, EIF4G1, ELOA, FNBP4, GATAD2A, GTF2I, GTF3C2, GTF3C4, GTSE1, HCFC1, HDAC1, HDLBP, HLTF, HNRNPK, HNRNPM, HNRNPU, HRNR, HSP90AA1, HSP90AB1, HSP90B1, HSPA1B, HSPA1L, HSPA5, HSPA6, HSPA8,
HSPD1, INTS1, IQGAP1, KANK1, KATNAL2, KIF22, KIF23, KIFC1, KMT2A, LMNA, MAD1L1, MATR3, MKI67, MSH2, MSH6, MTREX, NFRKB, NKTR, NOLC1, NOS1AP, NUMA1, NUP153, PARP1, PBRM1, PCBP1,
PCBP2, PHF8, PIAS2, PIP5K1C, PLIN3, PNO1, POLDIP3, POLR1A, POLR1G, PRPF40A, PTBP1, RACGAP1, RAD51AP1, RAVER1, RBM25, RBM39, RFC2, RFC3, RIF1, RPRD2, RPS27A, SCAF4, SCRIB, SEC13, SEC23IP,
SEC31A, SEPTIN2, SEPTIN7, SLFN12, SLTM, SMARCA4, SMARCC2, SNRNP200, SNX33, SOWAHC, SP1, SRRM2, TAF10, TARDBP, TCOF1, TOP2A, TOP2B, TPR, TRIM28, TTK, TUBA3E, TUBB, TUBB4B, UBE2S, WDR82,
WIZ, XPO1, ZFC3H1
